Organism: Homo sapiens
Source: Probes & Drugs

Targets (5):
- KDM4E (lysine demethylase 4E): biochemical pActivity 4.5
- LMNA (lamin A/C): biochemical pActivity 4.45
- RORC (RAR related orphan receptor C): biochemical pActivity 4.5
- ALDH1A1 (aldehyde dehydrogenase 1 family member A1): biochemical pActivity 4.42
- MAPT (microtubule associated protein tau): biochemical pActivity 4.8

Compound: CL-404489
